microRNA set: GO0042159 lipoprotein catabolic process
Species: Mus musculus
Database: miEAA, miRWalk GO mature

microRNAs (4):
- mmu-miR-122-5p
- mmu-miR-19b-3p
- mmu-miR-223-3p
- mmu-miR-301b-3p
